Organism: Caenorhabditis elegans
Source: Gene Ontology annotations
Aspect: biological process
Evidence codes: IBA biological aspect of ancestor; IDA direct assay; IEA electronic annotation

Genes annotated directly (3):
- gsy-1: involved in, IDA PMID:24982189; IEA; IBA
- gyg-1 (Glycogenin-1): involved in, IDA PMID:24982189; IEA
- T04A8.7 (1,4-alpha-glucan branching enzyme): involved in, IEA; IBA

Genes annotated directly: involved in, IEA (4):
- gyg-2 (glycogenin glucosyltransferase)
- rml-1 (UTP--glucose-1-phosphate uridylyltransferase)
- D1005.2 (UTP--glucose-1-phosphate uridylyltransferase)
- agl-1

Complexes and other annotated entities (1):
- Glycogen synthase-glycogenin complex: involved in, IDA PMID:24982189

GO term: glycogen biosynthetic process
The chemical reactions and pathways resulting in the formation of glycogen, a polydisperse, highly branched glucan composed of chains of D-glucose residues.
Identifier: GO:0005978
Synonyms: glycogen anabolism; glycogen biosynthesis; glycogen formation; glycogen synthesis
Parent terms: is a glycogen metabolic process; is a glucan biosynthetic process
